# high voltage-gated calcium channel activity

Organism: Drosophila melanogaster
Source: Gene Ontology annotations
Aspect: molecular function
Evidence codes: IBA biological aspect of ancestor; IMP mutant phenotype

Enables the transmembrane transfer of a calcium ion by a high voltage-gated channel. A high voltage-gated channel is a channel whose open state is dependent on high voltage across the membrane in which it is embedded.

Genes annotated directly (3):
- Ca-alpha1D (Ca[2+]-channel protein alpha[[1]] subunit D): enables, IBA
- Ca-beta (Ca2+-channel-protein-beta-subunit): enables, IBA
- cac (cacophony): enables, IMP PMID:22183725; IBA

Identifier: GO:0008331
Synonyms: high voltage gated calcium channel activity; high voltage-dependent calcium channel activity
Parent terms: is a voltage-gated calcium channel activity
